Organism: Drosophila melanogaster
Source: FlyEnrichr library GO Biological Process 2018
Set type: genes annotated to a Gene Ontology biological process

Genes (40):
fzr nej CycE CycD CycB3 gwl Klp3A Asciz BubR1 dgt3 dgt6 Mgtor kni rux Xpd knrl trbl Z600 CycJ CycA mad2 Myb dgt4 CycG fzy
mei-41 slmb ex 14-3-3epsilon dgt5 ago chb ase dpn CycB Rca1 Cdc14 endos Nek2 ncd

Set: regulation of mitotic nuclear division (GO:0007088)
